Organism: Homo sapiens
Source: Harmonizome dataset GO Biological Process Annotations 2015
Set type: biological process

Genes (3):
RO60, SMAD3, SPEF2

Gene set: immune system development
The process whose specific outcome is the progression of an organismal system whose objective is to provide calibrated responses by an organism to a potential internal or invasive threat, over time, from its formation to the mature structure. A system is a regularly interacting or interdependent group of organs or tissues that work together to carry out a given biological process. (Gene Ontology, GO_0002520)
Link: http://amigo.geneontology.org/amigo/term/GO:0002520
